# tetrahydrobiopterin biosynthetic process

Organism: Candida tropicalis MYA-3404
Source: Gene Ontology annotations
Aspect: biological process
Evidence codes: IEA electronic annotation

The chemical reactions and pathways resulting in the formation of tetrahydrobiopterin, the reduced form of biopterin (2-amino-4-hydroxy-6-(1,2-dihydroxypropyl)-pteridine). It functions as a hydroxylation coenzyme, e.g. in the conversion of phenylalanine to tyrosine.

Genes annotated directly (1):
- PHHB (4a-hydroxytetrahydrobiopterin dehydratase): acts upstream of or within, IEA

Identifier: GO:0006729
Synonyms: 5,6,7,8-tetrahydrobiopterin biosynthetic process; tetrahydrobiopterin anabolism; tetrahydrobiopterin biosynthesis; tetrahydrobiopterin formation; tetrahydrobiopterin synthesis
Parent terms: is a diol biosynthetic process; is a pteridine-containing compound biosynthetic process; is a tetrahydrobiopterin metabolic process
